ZC3H3 (Homo sapiens): relations recorded in curated interaction databases

ZC3H3 interacts with AATF (BioGRID) [PMID 33961781]; ABT1 (BioGRID) [PMID 33961781]; AHCYL1 (IntAct/BioGRID) [PMID 26186194, 28514442, 33961781]; AHCYL2 (IntAct/BioGRID) [PMID 26186194, 28514442, 33961781]; ANKHD1 (IntAct/BioGRID) [PMID 26186194, 28514442, 33961781]; ANKRD17 (IntAct/BioGRID) [PMID 26186194, 28514442, 33961781]; APOBEC3C (BioGRID) [PMID 33961781]; APOBEC3D (IntAct/BioGRID) [PMID 28514442, 33961781]; APOBEC3F (BioGRID) [PMID 33961781]; APP (IntAct/BioGRID) [PMID 21244100, 28514442, 33961781]; BMS1 (BioGRID) [PMID 33961781]; BRD2 (BioGRID) [PMID 31753913]; BRIX1 (IntAct/BioGRID) [PMID 26186194, 28514442, 33961781]; BUD13 (BioGRID) [PMID 33961781]; C7orf50 (BioGRID) [PMID 33961781]; CACNG5 (IntAct/BioGRID) [PMID 28514442, 33961781]; CCDC137 (BioGRID) [PMID 33961781]; CTBP2 (IntAct/BioGRID) [PMID 26496610]; CTCF (BioGRID) [PMID 33961781]; CTDSP2 (IntAct/BioGRID) [PMID 26186194, 28514442, 33961781]; DAP3 (IntAct/BioGRID) [PMID 26186194, 28514442, 33961781]; DDX10 (BioGRID) [PMID 33961781]; DDX21 (IntAct/BioGRID) [PMID 26186194, 28514442, 33961781]; DDX24 (BioGRID) [PMID 26186194, 33961781]; DDX27 (BioGRID) [PMID 33961781].
ZC3H3 interacts with DDX28 (BioGRID) [PMID 33961781]; DDX31 (BioGRID) [PMID 26186194, 33961781]; DDX50 (BioGRID) [PMID 33961781]; DDX54 (BioGRID) [PMID 33961781]; DHX30 (BioGRID) [PMID 33961781]; DKC1 (IntAct/BioGRID) [PMID 26186194, 28514442, 33961781]; EDAR (BioGRID) [PMID 33961781]; EIF2AK2 (BioGRID) [PMID 33961781]; ELAVL2 (BioGRID) [PMID 26186194]; EPB41L5 (BioGRID) [PMID 33961781]; ERAL1 (BioGRID) [PMID 26186194, 33961781]; ESR2 (BioGRID) [PMID 29509190]; FAM111A (BioGRID) [PMID 33961781]; FAM120A (BioGRID) [PMID 33961781]; FARS2 (BioGRID) [PMID 26186194]; FASTKD2 (IntAct/BioGRID) [PMID 26186194, 28514442, 33961781]; FTL (BioGRID) [PMID 33961781]; FTSJ3 (BioGRID) [PMID 26186194, 33961781]; GADD45GIP1 (BioGRID) [PMID 33961781]; GAR1 (BioGRID) [PMID 33961781]; GLYR1 (BioGRID) [PMID 33961781]; GNL2 (IntAct/BioGRID) [PMID 26186194, 28514442, 33961781]; GTPBP4 (IntAct/BioGRID) [PMID 26186194, 28514442, 33961781]; H1-1 (IntAct/BioGRID) [PMID 26186194, 28514442, 33961781]; H1-2 (IntAct/BioGRID) [PMID 26186194, 28514442, 33961781].
ZC3H3 interacts with H2AC11 (BioGRID) [PMID 33961781]; H2AC13 (BioGRID) [PMID 33961781]; H2AC15 (BioGRID) [PMID 33961781]; H2AC16 (BioGRID) [PMID 33961781]; H2AC17 (BioGRID) [PMID 33961781]; H2AC21 (IntAct/BioGRID) [PMID 26186194, 28514442, 33961781]; HECW2 (BioGRID) [PMID 24163370]; HERC5 (BioGRID) [PMID 26186194]; HNRNPC (BioGRID) [PMID 33961781]; HTN3 (BioGRID) [PMID 26544073]; IKZF5 (IntAct/BioGRID) [PMID 28514442, 33961781]; KIF3C (IntAct/BioGRID) [PMID 26496610]; KRI1 (BioGRID) [PMID 26186194, 33961781]; KRR1 (BioGRID) [PMID 33961781]; LARP1 (IntAct/BioGRID) [PMID 26186194, 28514442, 33961781]; LARP1B (IntAct/BioGRID) [PMID 26186194, 28514442, 33961781]; LARP7 (BioGRID) [PMID 26186194]; LGALS3BP (IntAct/BioGRID) [PMID 26496610]; LLGL2 (IntAct/BioGRID) [PMID 26496610]; LLPH (BioGRID) [PMID 26186194]; LTBR (IntAct/BioGRID) [PMID 26186194, 28514442, 33961781]; LTV1 (BioGRID) [PMID 33961781]; LUC7L (BioGRID) [PMID 33961781]; MAK16 (BioGRID) [PMID 33961781]; MALSU1 (IntAct/BioGRID) [PMID 26186194, 28514442, 33961781].
ZC3H3 interacts with MIDEAS (IntAct/BioGRID) [PMID 26496610]; MOV10 (IntAct/BioGRID) [PMID 22658674, 26186194, 28514442, 33961781]; MPHOSPH10 (BioGRID) [PMID 33961781]; MRFAP1L1 (BioGRID) [PMID 33961781]; MRPL1 (BioGRID) [PMID 26186194, 33961781]; MRPL11 (BioGRID) [PMID 33961781]; MRPL13 (IntAct/BioGRID) [PMID 26186194, 28514442, 33961781]; MRPL14 (BioGRID) [PMID 26186194]; MRPL15 (BioGRID) [PMID 33961781]; MRPL17 (BioGRID) [PMID 26186194, 33961781]; MRPL19 (IntAct/BioGRID) [PMID 26186194, 28514442, 33961781]; MRPL21 (BioGRID) [PMID 26186194]; MRPL3 (BioGRID) [PMID 33961781]; MRPL30 (BioGRID) [PMID 26186194, 33961781]; MRPL32 (IntAct/BioGRID) [PMID 26186194, 28514442]; MRPL34 (IntAct/BioGRID) [PMID 26186194, 28514442]; MRPL35 (BioGRID) [PMID 33961781]; MRPL45 (BioGRID) [PMID 26186194]; MRPL52 (BioGRID) [PMID 33961781]; MRPL57 (BioGRID) [PMID 33961781]; MRPL9 (BioGRID) [PMID 26186194, 33961781]; MRPS10 (IntAct/BioGRID) [PMID 26186194, 28514442, 33961781]; MRPS11 (BioGRID) [PMID 26186194, 33961781]; MRPS14 (BioGRID) [PMID 26186194, 33961781]; MRPS15 (BioGRID) [PMID 33961781].
ZC3H3 interacts with MRPS16 (BioGRID) [PMID 33961781]; MRPS18B (BioGRID) [PMID 33961781]; MRPS18C (BioGRID) [PMID 33961781]; MRPS2 (BioGRID) [PMID 26186194, 33961781]; MRPS21 (BioGRID) [PMID 26186194, 33961781]; MRPS22 (BioGRID) [PMID 26186194]; MRPS24 (BioGRID) [PMID 26186194, 33961781]; MRPS25 (BioGRID) [PMID 26186194, 33961781]; MRPS26 (BioGRID) [PMID 26186194, 33961781]; MRPS27 (BioGRID) [PMID 33961781]; MRPS31 (BioGRID) [PMID 26186194, 33961781]; MRPS33 (IntAct/BioGRID) [PMID 26186194, 28514442, 33961781]; MRPS34 (BioGRID) [PMID 33961781]; MRPS35 (IntAct/BioGRID) [PMID 26186194, 28514442, 33961781]; MRPS5 (IntAct/BioGRID) [PMID 26186194, 28514442, 33961781]; MRPS6 (BioGRID) [PMID 33961781]; MRPS7 (BioGRID) [PMID 33961781]; MRPS9 (IntAct/BioGRID) [PMID 26186194, 28514442, 33961781]; MTERF3 (IntAct/BioGRID) [PMID 26186194, 28514442, 33961781]; MTIF2 (BioGRID) [PMID 33961781]; MTMR9 (BioGRID) [PMID 33961781]; MZT1 (IntAct/BioGRID) [PMID 26496610]; NGRN (IntAct/BioGRID) [PMID 26186194, 28514442, 33961781]; NIFK (BioGRID) [PMID 33961781]; NIP7 (BioGRID) [PMID 26186194, 33961781].
ZC3H3 interacts with NISCH (BioGRID) [PMID 33961781]; NKAPD1 (IntAct/BioGRID) [PMID 28514442, 33961781]; NKRF (BioGRID) [PMID 33961781]; NMNAT1 (IntAct/BioGRID) [PMID 26186194, 28514442, 33961781]; NOC4L (BioGRID) [PMID 33961781]; NOP10 (BioGRID) [PMID 26186194, 33961781]; NOP14 (BioGRID) [PMID 33961781]; NOP16 (BioGRID) [PMID 26186194, 33961781]; NOP2 (BioGRID) [PMID 26186194]; NOP53 (BioGRID) [PMID 26186194, 33961781]; NOTCH2 (BioGRID) [PMID 33961781]; NSA2 (BioGRID) [PMID 26186194, 33961781]; NSD2 (BioGRID) [PMID 26186194, 33961781]; NXF1 (BioGRID) [PMID 22658674]; PABPC3 (IntAct/BioGRID) [PMID 26186194, 28514442, 33961781]; PABPC4 (BioGRID) [PMID 26186194]; PAK1IP1 (BioGRID) [PMID 26186194, 33961781]; PARP2 (BioGRID) [PMID 33961781]; PDCD11 (BioGRID) [PMID 33961781]; PINK1 (BioGRID) [PMID 31300519]; PIPSL (BioGRID) [PMID 33961781]; PNMA2 (BioGRID) [PMID 33961781]; POP1 (BioGRID) [PMID 26186194, 33961781]; PPAN (IntAct/BioGRID) [PMID 26186194, 28514442, 33961781]; PTCD1 (IntAct/BioGRID) [PMID 26186194, 28514442, 33961781].
ZC3H3 interacts with PTCD3 (IntAct/BioGRID) [PMID 26186194, 28514442, 33961781]; PTTG1 (IntAct/BioGRID) [PMID 26496610]; PUM3 (IntAct/BioGRID) [PMID 26186194, 28514442, 33961781]; PURA (BioGRID) [PMID 26186194]; PURG (BioGRID) [PMID 33961781]; RAB3IP (IntAct/BioGRID) [PMID 26186194, 28514442, 33961781]; RAD23A (BioGRID) [PMID 19292762]; RBM19 (IntAct/BioGRID) [PMID 26186194, 28514442, 33961781]; RBM28 (IntAct/BioGRID) [PMID 26186194, 28514442, 33961781]; RBM34 (IntAct/BioGRID) [PMID 26186194, 28514442, 33961781]; RBMX2 (BioGRID) [PMID 33961781]; REXO4 (BioGRID) [PMID 26186194]; RFC1 (BioGRID) [PMID 33961781]; RPF1 (IntAct/BioGRID) [PMID 26186194, 28514442, 33961781]; RPF2 (IntAct/BioGRID) [PMID 26186194, 28514442, 33961781]; RPL10A (IntAct/BioGRID) [PMID 26186194, 28514442, 33961781]; RPL13 (BioGRID) [PMID 33961781]; RPL13A (BioGRID) [PMID 26186194]; RPL15 (BioGRID) [PMID 26186194, 33961781]; RPL18A (BioGRID) [PMID 33961781]; RPL23A (BioGRID) [PMID 33961781]; RPL26 (BioGRID) [PMID 33961781]; RPL26L1 (IntAct/BioGRID) [PMID 26186194, 28514442, 33961781]; RPL3 (BioGRID) [PMID 33961781]; RPL32 (IntAct/BioGRID) [PMID 26186194, 28514442, 33961781].
ZC3H3 interacts with RPL36AL (IntAct/BioGRID) [PMID 26186194, 28514442, 33961781]; RPL4 (BioGRID) [PMID 33961781]; RPL7A (BioGRID) [PMID 33961781]; RPL7L1 (BioGRID) [PMID 33961781]; RPLP2 (BioGRID) [PMID 33961781]; RPS15 (BioGRID) [PMID 33961781]; RPS24 (BioGRID) [PMID 33961781]; RPS27A (BioGRID) [PMID 33961781]; RPS3A (BioGRID) [PMID 26186194]; RPS6 (BioGRID) [PMID 33961781]; RRP1B (BioGRID) [PMID 33961781]; RRP8 (BioGRID) [PMID 33961781]; RRS1 (BioGRID) [PMID 26186194, 33961781]; RSL1D1 (BioGRID) [PMID 26186194, 33961781]; RSL24D1 (BioGRID) [PMID 33961781]; SETD1B (IntAct/BioGRID) [PMID 26496610]; SPATS2L (BioGRID) [PMID 33961781]; SREK1 (BioGRID) [PMID 33961781]; SRSF1 (IntAct/BioGRID) [PMID 28514442]; SRSF5 (BioGRID) [PMID 33961781]; STAU1 (BioGRID) [PMID 33961781]; STAU2 (BioGRID) [PMID 33961781]; SURF6 (BioGRID) [PMID 26186194, 33961781]; TENT4B (BioGRID) [PMID 26186194]; THAP12 (BioGRID) [PMID 33961781].
ZC3H3 interacts with THOC1 (IntAct/BioGRID) [PMID 26496610]; TMEM102 (IntAct/BioGRID) [PMID 28514442, 33961781]; TMEM74 (BioGRID) [PMID 33961781]; TNFRSF1B (BioGRID) [PMID 33961781]; TNFSF11 (BioGRID) [PMID 33961781]; TRMT1 (BioGRID) [PMID 33961781]; TRUB2 (IntAct/BioGRID) [PMID 26186194, 28514442, 33961781]; TSPYL1 (BioGRID) [PMID 33961781]; TTF1 (BioGRID) [PMID 33961781]; UPF1 (IntAct/BioGRID) [PMID 26186194, 28514442, 33961781]; UTP23 (BioGRID) [PMID 33961781]; WDR74 (BioGRID) [PMID 33961781]; XPC (BioGRID) [PMID 33961781]; YARS2 (IntAct/BioGRID) [PMID 26186194, 28514442, 33961781]; YBX1 (BioGRID) [PMID 33961781]; YTHDC2 (BioGRID) [PMID 33961781]; ZC3H8 (IntAct/BioGRID) [PMID 26186194, 28514442]; ZC3HAV1 (BioGRID) [PMID 33961781]; ZCCHC9 (IntAct/BioGRID) [PMID 26186194, 28514442, 33961781]; ZCRB1 (BioGRID) [PMID 33961781]; ZFC3H1 (IntAct/BioGRID) [PMID 26496610]; ZNF22 (BioGRID) [PMID 33961781]; ZNF512 (BioGRID) [PMID 33961781]; ZNF574 (BioGRID) [PMID 33961781]; ZNF70 (IntAct/BioGRID) [PMID 26186194, 28514442, 33961781].
ZC3H3 interacts with ZNRD2 (IntAct/BioGRID) [PMID 28514442, 33961781]; ZRANB1 (BioGRID) [PMID 35944360].
ZC3H3 is in a complex with MTREX (IntAct) [PMID 14681455, 31950173, 35048984]; PABPN1 (IntAct) [PMID 14681455, 31950173, 35048984]; RBM26 (IntAct) [PMID 14681455, 31950173, 35048984]; RBM27 (IntAct) [PMID 14681455, 31950173, 35048984]; ZFC3H1 (IntAct) [PMID 14681455, 31950173, 35048984].